# V4R.pppp

Organism: Caenorhabditis elegans
Source: Alliance of Genome Resources curated wild-type expression

post-embryonic cell of pedigree V4R.pppp

Genes expressed here (1):
- lin-42 (PAS domain-containing protein;Period protein homolog lin-42): (Nematoda Life Stage, in situ reporter) PMID:10550049

Identifier: WBbt:0007445
Parent terms: is a post-embryonic cell
